GO term: adenosine receptor binding
Species: Xenopus laevis
Database: Gene Ontology annotations
Description: Binding to an adenosine receptor.
Identifier: GO:0031685
Parent terms: is a G protein-coupled receptor binding
Aspect: molecular function
Evidence codes: ISS sequence or structural similarity

Genes annotated directly (1):
- ada2.L (adenosine deaminase 2 L homeolog): enables, ISS
